Gene set: PMC6623974 F2
Species: Homo sapiens
Database: Enrichr library PFOCR Pathways 2023
Study: PMC6623974
Set type: genes read from a pathway figure of a published paper
Resource: https://pfocr.wikipathways.org/

Genes (11):
GLI2, SHH, CCL12, VCAM1, PLAUR, MMP13, TRAF2, ICAM1, CCL2, PDGFRB, PTCH1
